Transcription factor: ZNF214 (zinc finger protein 214)
Species: Homo sapiens
Database: ChEA3 tissue library, retina
Content: genes co-expressed with the factor in samples of this tissue

Co-expressed genes (300):
THAP9, OSGEPL1, RP11-553K23.2, ZBED8, RP11-213G2.3, RP4-777O23.3, ZBED8L, ZBTB10, ZNF189, FZD3, ZFP37, METTL14, ZNF454, TTC21B, AASDH, RFX3, ZNF197, TRDMT1, RP11-3B12.4, NPY1R, PPIEL, PCDHB3, PURG, CAND1, CREB1,
MEIS1, AC125232.1, ZNF518A, PCM1, RSBN1, TOP2B, ZNF572, STAG1, RP11-562I5.1, ZNF879, SP4, C1QTNF3-AMACR, PHIP, ZNF502, P2RY12, PTAR1, ZFP2, SEPSECS, N4BP2, ZNF10, SAMTOR, TTC23L, LRRTM3, LZTFL1, ARMC2,
ZMYM2, MATR3, IFT74, CD207, EFCAB7, MSH4, FIGLA, EIF3EP1, ZNF138, PRIMPOL, ZNF484, ZBTB41, CDH12P2, ACVR2A, MRPS31P4, MIER3, RP11-611L7.2, RBM12B, CRBN, ZNF596, CSRNP3, SSBP2, DPY19L2, TAS2R10, CLHC1,
ZNF678, AKT3, RPSAP41, TPTE2P5, ALG10, C9orf72, RP11-524C21.1, WDR35, PTPRQ, ALMS1P1, GNPDA2, ZMYM5, RPS4XP16, TET1, CASD1, CENPC, PAN3, ACTG1P1, FAM184A, CCNT2, USPL1, MED7, ZNF644, RP4-635E18.9, RP11-342L8.2,
ZBTB44, CHD7, PGAP1, REPS1, LCA5, PDIK1L, ZNF518B, RPL5P30, RMDN2, MFSD8, HFM1, SMARCA5, GXYLT1P3, ANKRD20A2P, PGBD4P3, PMS1, TRAPPC11, EPC2, MAP4K3, SF3B1, CTAGE3P, ZNF654, CPSF6, YAE1, KCNA3,
TTC32, RGS22, GIN1, TBC1D19, ADH1A, RPL12P30, ABCA11P, RP11-203L2.3, BTG1P1, ZNF12, NSUN3, ZNF354C, PABPC1P7, AUH, BTNL2, STOX2, ZNF721, NAA16, USP47, LZIC, PCDHB19P, SPAST, REV1, CEP290, RP3-382I10.3,
ADGRB3, RP11-488L18.6, ARMC8, HELQ, ENKUR, RP11-50E11.2, RP3-382I10.7, ELF2, RP3-465N24.5, ST13P20, CNTRL, RP4-730K3.3, NPY5R, MICU3, NRARP, ZFP62, ADGRL3, FZD5, PCMTD1, DLL1, DCLRE1A, RPL21P54, LCORL, WDR33, BCLAF1,
MAPK8, RP11-183E9.2, RP11-142C4.4, ZNF292, TRAPPC13, AGAP5, TRIM13, KMT5B, ACMSD, CYP7B1, TBL1XR1, MINDY3, PLAG1, RSBN1L, NEUROG2, CNOT6L, GAPDHP42, CEP85L, DCAF16, IMMP1L, NODAL, TRIM24, PCF11, ETNK1, NAT8,
RP11-562I5.2, BTAF1, CTC-563A5.4, GLYATL1P2, RP11-15K19.2, SENP6, KCNMB4, LRRC3B, C8orf44, P2RY1, SLC2A3P2, GTF2IRD2B, FAM114A2, ZFYVE16, PTPN4, PRDM13, NUP54, HNRNPLL, BHLHE22, PHOSPHO2, FRAT1, MON2, SP3, ZNF655, BBIP1,
ANKRD26, ZDHHC21, CTD-2517O10.5, ZSCAN26, RP11-263K4.1, UBR5, TMEM161B, FRYL, ZKSCAN7, TAS2R14, ACVR2B, LGR4, ZSCAN21, CTC-303L1.1, ZC3H12C, CETN3, TTLL7, MRPS21P3, RASA1, PHF3, PROKR1, ELMOD2, RPL21P32, ZNF84, SMARCAD1,
HMGB1P41, ZNF704, CR848007.2, RLF, AC087350.1, PHF20L1, THAP2, MED23, EPM2A, KBTBD6, RAB28, ZNF143, FAM185A, ASTE1, CARF, SENP7, TRAM1L1, MAEL, ANKRD49, LHX9, NBEA, ATF7IP, TMEM168, HDAC9, RASA4CP,
TAS2R5, SECISBP2, GTF2I, MASP2, SLCO5A1, CTB-16J4.1, BTF3P12, RBBP4, RP11-195B21.3, ZNF25, IPMK, KRIT1, COL6A6, GKAP1, MAP3K4, PCDHB12, RP11-295P9.13, ZBTB26, HADHAP1, RP11-335G20.7, ENPP7P10, THSD7A, RP11-98H4.4, THAP12P2, ELOCP19
